Organism: Danio rerio
Source: Alliance of Genome Resources disease annotations
Evidence codes: IEA electronic annotation

Associated genes (1):
- mttp (microsomal triglyceride transfer protein): implicated via orthology, IEA based on MTTP (Hsa)

Disease: abetalipoproteinemia
A hypolipoproteinemia that is characterized by an inability to fully absorb dietary fats, cholesterol and fat-soluble vitamins, has material basis in an autosomal recessive disorder of lipid metabolism that has material basis in mutation in the microsomal triglyceride transfer protein that catalyzes the transport of lipids and is required in the secretion of BETA-LIPOPROTEINS.
Identifier: DOID:1386
Synonyms: ABETALIPOPROTEINAEMIA; ABL; Bassen Kornzweig disease; Bassen Kornzweig Syndrome; betalipoprotein deficiency disease; betalipoprotein deficiency diseases
Parent terms: is a autosomal recessive disease; is a hypolipoproteinemia; is a hypobetalipoproteinemia; is a acanthocytosis
